Gene set: regulation of myotube differentiation
Species: Homo sapiens
Database: Harmonizome dataset GO Biological Process Annotations 2015
Description: Any process that modulates the frequency, rate or extent of myotube differentiation. Myotube differentiation is the process in which a relatively unspecialized cell acquires specialized features of a myotube cell. Myotubes are multinucleated cells that are formed when proliferating myoblasts exit the cell cycle, differentiate and fuse. (Gene Ontology, GO_0010830)
Link: http://amigo.geneontology.org/amigo/term/GO:0010830
Set type: biological process

Genes (44):
- BCL2 (BCL2 apoptosis regulator)
- BHLHA15 (basic helix-loop-helix family member a15)
- BHLHE41 (basic helix-loop-helix family member e41)
- CAV3 (caveolin 3)
- CD53 (CD53 molecule)
- CEACAM5 (CEA cell adhesion molecule 5)
- CFLAR (CASP8 and FADD like apoptosis regulator)
- CXCL10 (C-X-C motif chemokine ligand 10)
- CXCL12 (C-X-C motif chemokine ligand 12)
- CXCL9 (C-X-C motif chemokine ligand 9)
- CYP26B1 (cytochrome P450 family 26 subfamily B member 1)
- DMPK (DM1 protein kinase)
- EHD1 (EH domain containing 1)
- EHD2 (EH domain containing 2)
- FBXO22 (F-box protein 22)
- FLT3LG (fms related receptor tyrosine kinase 3 ligand)
- GDF15 (growth differentiation factor 15)
- HDAC1 (histone deacetylase 1)
- HDAC3 (histone deacetylase 3)
- HDAC4 (histone deacetylase 4)
- HDAC5 (histone deacetylase 5)
- HDAC9 (histone deacetylase 9)
- IL36G (interleukin 36 gamma)
- MAML1 (mastermind like transcriptional coactivator 1)
- MAMSTR (MEF2 activating motif and SAP domain containing transcriptional regulator)
- MAPK14 (mitogen-activated protein kinase 14)
- MTOR (mechanistic target of rapamycin kinase)
- MYF5 (myogenic factor 5)
- MYF6 (myogenic factor 6)
- MYOCD (myocardin)
- MYOD1 (myogenic differentiation 1)
- MYOG (myogenin)
- NKX2-5 (NK2 homeobox 5)
- NOTCH1 (notch receptor 1)
- PLPP7 (phospholipid phosphatase 7 (inactive))
- RBM24 (RNA binding motif protein 24)
- RBM38 (RNA binding motif protein 38)
- SCGB3A1 (secretoglobin family 3A member 1)
- SHOX2 (SHOX homeobox 2)
- SMYD1 (SET and MYND domain containing 1)
- TBX1 (T-box transcription factor 1)
- THRA (thyroid hormone receptor alpha)
- TNFSF14 (TNF superfamily member 14)
- XBP1 (X-box binding protein 1)
